Organism: Gallus gallus
Source: Gene Ontology annotations
Aspect: biological process
Evidence codes: IBA biological aspect of ancestor

Genes annotated directly: involved in, IBA (5):
EXOSC8, ZCCHC7, EXOSC10, EXOSC2, EXOSC3

GO term: TRAMP-dependent tRNA surveillance pathway
A nuclear tRNA surveillance pathway, dependent on the TRAMP exosome adaptor and the nuclear exosome.
Identifier: GO:0071038
Parent terms: is a nuclear RNA surveillance; is a tRNA surveillance
